Organism: Mus musculus
Source: miEAA, miRWalk Organs mature

microRNAs (3):
mmu-miR-200b-3p, mmu-miR-200c-3p, mmu-miR-346-5p

microRNA set: Adipose Tissue
